Apis dorsata: curated Gene Ontology annotations
Source: UniProt-GOA
Evidence codes: EXP inferred from experiment

extracellular region (cellular component, GO:0005576)
- MELT (Melittin): located in, EXP PMID:1093875
